# abnormal olfactory bulb layer morphology

Organism: Mus musculus (genes given as human orthologs)
Source: Harmonizome dataset MPO Gene-Phenotype Associations
Set type: phenotype
Association: gene-phenotype associations from phenotyping studies of knockout mice
Measurement: association by various assays depending on phenotype

any structural anomaly of the laminar structure of the forebrain region that coordinates neuronal signaling involved in the perception of smell (Mammalian Phenotype Ontology, MP_0009946)

Genes (19):
AGTPBP1, APC2, CCDC88A, CNGA3, DAB1, DLX5, GUCY2D, HCN4, IGF1, KIRREL3, NDUFS4, NMNAT2, PINK1, RELN, RORA, SH2D3C, TBR1, TSHZ1, ZEB1

Link: http://www.informatics.jax.org/searches/Phat.cgi?id=MP:0009946
